Organism: Homo sapiens
Source: miEAA, miRPathDB WikiPathways mature

microRNAs (36):
hsa-miR-3134 hsa-miR-34c-5p hsa-miR-191-5p hsa-miR-449a hsa-miR-223-3p hsa-miR-145-3p hsa-miR-155-3p hsa-miR-96-5p hsa-miR-494-3p hsa-miR-200a-3p hsa-miR-206 hsa-miR-1-5p hsa-miR-541-5p hsa-miR-29a-3p hsa-miR-1179 hsa-miR-34a-3p hsa-miR-374b-5p hsa-miR-211-3p hsa-miR-185-5p hsa-miR-1185-2-3p hsa-miR-4746-3p hsa-miR-944 hsa-miR-34a-5p hsa-miR-892b hsa-miR-3659
hsa-miR-141-3p hsa-let-7a-3p hsa-miR-4697-3p hsa-miR-203a-5p hsa-miR-26a-5p hsa-miR-7855-5p hsa-miR-491-3p hsa-miR-1185-1-3p hsa-miR-22-3p hsa-miR-513b-3p hsa-miR-24-3p

microRNA set: Prader-Willi and Angelman Syndrome
